GO term: chemotropism
Species: Caenorhabditis elegans
Database: Gene Ontology annotations
Description: The movement of an organism, or part of an organism, in response to an external chemical gradient, usually toward or away from it.
Identifier: GO:0043577
Parent terms: is a tropism; part of response to chemical
Aspect: biological process
Evidence codes: IMP mutant phenotype

Genes annotated directly (1):
- egl-4 (cGMP-dependent protein kinase;cGMP-dependent protein kinase egl-4): involved in, IMP PMID:26434723
